Organism: Homo sapiens
Source: miEAA, miRPathDB GO Biological process mature

microRNAs (90):
hsa-miR-148a-3p, hsa-miR-133b, hsa-miR-26a-5p, hsa-miR-223-3p, hsa-miR-130b-3p, hsa-miR-376c-3p, hsa-miR-34a-5p, hsa-miR-130a-3p, hsa-miR-494-3p, hsa-miR-491-5p, hsa-miR-9-3p, hsa-miR-422a, hsa-miR-34a-3p, hsa-miR-152-3p, hsa-miR-15a-5p, hsa-miR-15b-5p, hsa-miR-1-3p, hsa-miR-1181, hsa-miR-200b-3p, hsa-miR-143-3p, hsa-miR-29b-3p, hsa-miR-19b-3p, hsa-miR-96-5p, hsa-let-7c-3p, hsa-miR-196b-5p,
hsa-miR-3927-5p, hsa-let-7g-3p, hsa-miR-182-5p, hsa-miR-448, hsa-miR-22-3p, hsa-miR-378a-3p, hsa-miR-892b, hsa-miR-185-5p, hsa-miR-200a-3p, hsa-miR-125a-5p, hsa-miR-574-3p, hsa-miR-140-5p, hsa-miR-128-3p, hsa-miR-744-5p, hsa-miR-144-3p, hsa-miR-29a-3p, hsa-miR-195-5p, hsa-miR-708-5p, hsa-miR-132-3p, hsa-miR-19a-3p, hsa-miR-200c-3p, hsa-miR-490-5p, hsa-miR-205-5p, hsa-miR-125b-1-3p, hsa-miR-34c-5p,
hsa-miR-181a-5p, hsa-miR-199a-3p, hsa-miR-585-3p, hsa-miR-3191-5p, hsa-miR-4799-5p, hsa-miR-429, hsa-miR-488-5p, hsa-miR-141-3p, hsa-miR-519a-3p, hsa-miR-126-3p, hsa-miR-206, hsa-miR-519c-3p, hsa-miR-214-3p, hsa-miR-139-5p, hsa-miR-101-3p, hsa-miR-21-5p, hsa-miR-497-5p, hsa-miR-155-5p, hsa-miR-6838-5p, hsa-miR-218-5p, hsa-miR-203a-3p, hsa-miR-224-5p, hsa-miR-604, hsa-miR-503-5p, hsa-miR-424-5p,
hsa-miR-199a-5p, hsa-miR-124-3p, hsa-miR-125b-5p, hsa-miR-9-5p, hsa-miR-451a, hsa-miR-518c-3p, hsa-miR-452-5p, hsa-miR-100-5p, hsa-miR-146a-5p, hsa-miR-138-5p, hsa-miR-153-3p, hsa-miR-106a-5p, hsa-miR-145-5p, hsa-miR-204-5p, hsa-miR-27a-3p

microRNA set: positive regulation of protein phosphorylation
